Gene list: epstein-barr virus infections
Species: Homo sapiens
Database: Harmonizome dataset GAD Gene-Disease Associations
Description: Infection with human herpesvirus 4 (HERPESVIRUS 4, HUMAN); which may facilitate the development of various lymphoproliferative disorders. These include BURKITT LYMPHOMA (African type), INFECTIOUS MONONUCLEOSIS, and oral hairy leukoplakia (LEUKOPLAKIA, HAIRY).. A Herpesviridae infectious disease that results_in infection, has_agent Human herpesvirus 4, which is transmitted_by contact with the saliva. (Experimental Factor Ontology, EFO_0000769)
Set type: disease
Association: gene-disease associations curated from genetic association studies
Measurement: genetic association by data aggregation from genome-wide association and other genetic association studies

Genes (1):
MBL2
